# KEGG_MEDICUS_REFERENCE_CD63_OR_TYRP1_TRANSPORT_FROM_THE_ENDOSOME_TO_THE_LYSOSOME_RELATED_ORGANELLES_LROS

Organism: Homo sapiens
Source: MSigDB 2026.2.Hs, KEGG MEDICUS pathways

Pathway Definition from KEGG: CD63,TYRP1,OCA2(endosome) -- (AP-3+BLOC1) -> CD63,TYRP1,OCA2(melanosome). CD63 or TYRP1 transport from the endosome to the lysosome-related organelles (LROs). Pathway ID: N02019. Pathway type: Reference. Pathway class: nt06550 Lysosome biogenesis.

Members (18):
- AP3B1 (adaptor related protein complex 3 subunit beta 1)
- AP3B2 (adaptor related protein complex 3 subunit beta 2)
- AP3D1 (adaptor related protein complex 3 subunit delta 1)
- AP3M1 (adaptor related protein complex 3 subunit mu 1)
- AP3M2 (adaptor related protein complex 3 subunit mu 2)
- AP3S1 (adaptor related protein complex 3 subunit sigma 1)
- AP3S2 (adaptor related protein complex 3 subunit sigma 2)
- BLOC1S1 (biogenesis of lysosomal organelles complex 1 subunit 1)
- BLOC1S2 (biogenesis of lysosomal organelles complex 1 subunit 2)
- BLOC1S3 (biogenesis of lysosomal organelles complex 1 subunit 3)
- BLOC1S4 (biogenesis of lysosomal organelles complex 1 subunit 4)
- BLOC1S5 (biogenesis of lysosomal organelles complex 1 subunit 5)
- BLOC1S6 (biogenesis of lysosomal organelles complex 1 subunit 6)
- CD63 (CD63 molecule)
- DTNBP1 (dystrobrevin binding protein 1)
- OCA2 (OCA2 melanosomal transmembrane protein)
- SNAPIN (SNAP associated protein)
- TYRP1 (tyrosinase related protein 1)

Exact source: N02019
